microRNA set: B3GALTL
Species: Homo sapiens
Database: miEAA, NPInter mature

microRNAs (10):
- hsa-miR-1270
- hsa-miR-136-3p
- hsa-miR-18b-3p
- hsa-miR-30c-1-3p
- hsa-miR-30c-2-3p
- hsa-miR-3137
- hsa-miR-3188
- hsa-miR-4254
- hsa-miR-597-5p
- hsa-miR-620
